Organism: Homo sapiens
Source: Enrichr library Virus-Host PPI P-HIPSTer 2020
Set type: human proteins that interact, or are predicted to interact, with a virus or viral protein
Resource: http://phipster.org/

Genes (36):
EVL ITGB2 FMNL1 EZR GRB2 GNA13 BAG3 HSPA5 DTX3 SQSTM1 CD8A ERBB4 EGFR ERBB2 SRPK2 EP300 SRC VARS1 PDE4D FASLG ARHGEF11 UBC SUB1 WASF1 CD4
FN1 PFAS LILRB2 DAAM1 TUBB MEX3C DIAPH2 STAT1 DIAPH1 UBD STAT3

Gene list: Cowpox virus CPXV021 protein or CPXV VGF protein (gene: VGF)
